microRNA set: ATAT1
Species: Homo sapiens
Database: miEAA, miRTarBase mature

microRNAs (39):
- hsa-miR-100-5p
- hsa-miR-106a-5p
- hsa-miR-106b-5p
- hsa-miR-1197
- hsa-miR-1292-3p
- hsa-miR-17-5p
- hsa-miR-20a-5p
- hsa-miR-20b-5p
- hsa-miR-216b-3p
- hsa-miR-23a-3p
- hsa-miR-26b-5p
- hsa-miR-296-3p
- hsa-miR-338-3p
- hsa-miR-3622a-5p
- hsa-miR-3646
- hsa-miR-376c-3p
- hsa-miR-4252
- hsa-miR-4423-3p
- hsa-miR-4530
- hsa-miR-4537
- hsa-miR-4649-5p
- hsa-miR-4668-5p
- hsa-miR-4793-3p
- hsa-miR-508-5p
- hsa-miR-519a-3p
- hsa-miR-519b-3p
- hsa-miR-519c-3p
- hsa-miR-519d-3p
- hsa-miR-526b-3p
- hsa-miR-548az-5p
- hsa-miR-548t-5p
- hsa-miR-5582-5p
- hsa-miR-603
- hsa-miR-6729-5p
- hsa-miR-766-3p
- hsa-miR-7703
- hsa-miR-8064
- hsa-miR-8485
- hsa-miR-93-5p
